# Chemical and Drug Induced Liver Injury

Organism: Mus musculus
Source: Rat Genome Database disease ontology annotations
Evidence codes: EXP inferred from experiment; IAGP association of genotype and phenotype; IDA direct assay; IEP expression pattern; IMP mutant phenotype; ISO sequence orthology

A spectrum of clinical liver diseases ranging from mild biochemical abnormalities to ACUTE LIVER FAILURE, caused by drugs, drug metabolites, herbal and dietary supplements and chemicals from the environment.

Genes annotated directly (474):
- Aass: ISO from CTD PMID:25231249
- Abcb11 (ATP-binding cassette, sub-family B member 11): severity, ISO PMID:27293027
- Abcb1a: EXP from CTD PMID:26134275; ISO from CTD PMID:20623750 | severity, IMP PMID:26134275 | susceptibility, ISO PMID:27296832
- Abcb1b (ATP-binding cassette, sub-family B member 1B): EXP from CTD PMID:27193730
- Abcc1: ISO from CTD PMID:18466103
- Abcc2: ISO from CTD PMID:18381794; ISO PMID:25196354 | susceptibility, ISO PMID:17241877
- Abi1: ISO from CTD PMID:25231249
- Ace: ISO PMID:25143335
- Acox3: ISO from CTD PMID:25231249
- Acsl1: ISO from CTD PMID:25231249
- Actb: ISO PMID:22563491; ISO from CTD PMID:25231249
- Actn4: ISO from CTD PMID:25231249
- Actr3: ISO from CTD PMID:25231249
- Ada (adenosine deaminase): ISO PMID:21161045
- Adam8 (a disintegrin and metallopeptidase domain 8): ISO from CTD PMID:24646716
- Adipoq: ISO from CTD PMID:20709802
- Adipor2: severity, ISO PMID:23838384
- Adora2b: ISO from CTD PMID:35292334
- Agt: ISO from CTD PMID:29499335
- Ahr: ISO from CTD PMID:21890736; ISO PMID:28959666
- Aifm1: ISO from CTD PMID:25743375
- Ak4: ISO PMID:16538043
- Akr1a1: IMP PMID:29763686; ISO from CTD PMID:32805337
- Alb: ISO from CTD PMID:18779383 | treatment, IEP PMID:27567545
- Aldh1l2: ISO from CTD PMID:25231249
- Aldh2: ISO PMID:21138988 | severity, IMP PMID:30121625 | susceptibility, IMP PMID:24492981
- Aldh9a1: ISO from CTD PMID:25231249
- Aldob: ISO from CTD PMID:16115720
- Ambp: ISO from CTD PMID:18779383
- Anxa2: ISO from CTD PMID:25226513
- Anxa6: ISO from CTD PMID:25231249
- Apoa1 (apolipoprotein A-I): ISO from CTD PMID:16099942
- Apoe: ISO from CTD PMID:16099942
- Apoh: ISO from CTD PMID:16099942; ISO PMID:23288050
- Arg1: ISO from CTD PMID:22872058
- Arnt: ISO from CTD PMID:20935161
- Atg5: ISO from CTD PMID:22491424
- Atg7: ISO from CTD PMID:40578406
- Atoh8: ISO from CTD PMID:25226513
- Atp6v1d: ISO from CTD PMID:25226513
- Avp: ISO PMID:28462386
- Bad: treatment, ISO PMID:25447754
- Bax: ISO from CTD PMID:17906064
- Bdh1: ISO from CTD PMID:25226513
- Bdkrb2: ISO from CTD PMID:30685357
- Blvrb: ISO from CTD PMID:25231249
- Bmal1: ISO from CTD PMID:36602574
- Bpnt1: ISO from CTD PMID:25231249
- Brd4: ISO from CTD PMID:25231249
- Btd: ISO from CTD PMID:15469856
- C3: ISO from CTD PMID:16099942
- Ca3: ISO from CTD PMID:25231249
- Cabp1 (calcium binding protein 1): ISO PMID:21138988
- Cadps2: ISO from CTD PMID:26881866
- Canx: ISO from CTD PMID:25231249
- Cap1: ISO from CTD PMID:25231249
- Casp3: treatment, ISO PMID:30926569
- Casp8 (caspase 8): treatment, ISO PMID:25447754; ISO PMID:30926569
- Casp9: treatment, ISO PMID:30926569
- Cast: ISO PMID:16871587
- Cat: ISO from CTD PMID:20623750; ISO PMID:21138988
- Ccdc80: ISO from CTD PMID:25226513
- Ccl2: ISO from CTD PMID:20623750 | treatment, IMP PMID:21813474; IMP PMID:30663942
- Ccr2 (C-C motif chemokine receptor 2): ISO from CTD PMID:20623750
- Ccr5: susceptibility, IMP PMID:24770590
- Cct3: ISO from CTD PMID:25231249
- Cct5: ISO from CTD PMID:25231249
- Cdc25b: ISO from CTD PMID:25226513
- Cds1: ISO from CTD PMID:25226513
- Cela1 (chymotrypsin-like elastase family, member 1): ISO from CTD PMID:25226513
- Cfap20: ISO from CTD PMID:25231249
- Cfh: ISO from CTD PMID:25231249
- Chrm3: ISO from CTD PMID:20197374
- Ckb: ISO from CTD PMID:25231249
- Clu: ISO from CTD PMID:20623750
- Col14a1: ISO from CTD PMID:25226513
- Col3a1: ISO from CTD PMID:16679477
- Comt: ISO PMID:21138988
- Coq9: ISO from CTD PMID:25231249
- Cp (ceruloplasmin): ISO from CTD PMID:25226513
- Cpb2: ISO PMID:19386599
- Cps1: ISO from CTD PMID:25231249
- Cpt1a: ISO PMID:28959666
- Crp: ISO from CTD PMID:25231249
- Csf3: ISO from CTD PMID:20005281
- Ctnnb1: ISO from CTD PMID:19679878
- Ctse: ISO from CTD PMID:25226513
- Cxcl1: ISO from CTD PMID:16118408
- Cxcl10: ISO from CTD PMID:11739529
- Cxcl14: ISO from CTD PMID:38614205
- Cxcl3: ISO from CTD PMID:16118408
- Cyp1a1: ISO from CTD PMID:33814510
- Cyp1a2: ISO from CTD PMID:28762043
- Cyp1b1: ISO from CTD PMID:33814510
- Cyp27b1: IEP PMID:26476181
- Cyp2a5 (cytochrome P450, family 2, subfamily a, polypeptide 5): EXP from CTD PMID:23628428; ISO from CTD PMID:21741958
- Cyp2b10: ISO from CTD PMID:28762043
- Cyp2c38: ISO from CTD PMID:12963435
- Cyp2c52-ps: ISO from CTD PMID:25226513
- Cyp2c65: ISO from CTD PMID:14971821
- Cyp2d22: ISO PMID:27490558
- Cyp2e1: IMP PMID:25681370; ISO from CTD PMID:12668988; ISO PMID:27324775; 2 more | treatment, ISO PMID:27960551
- Cyp8b1: ISO from CTD PMID:25448281
- Dbt: ISO from CTD PMID:25231249
- Ddb1: ISO from CTD PMID:25231249
- Dgat2: ISO from CTD PMID:17984051
- Dhfr: ISO from CTD PMID:19648163
- Dhrs7: ISO from CTD PMID:25226513
- Dlat: ISO from CTD PMID:25231249
- Dnajb9 (DnaJ heat shock protein family (Hsp40) member B9): ISO from CTD PMID:26881866
- Dnajc12: ISO from CTD PMID:26881866
- Dsc2: ISO from CTD PMID:25226513
- E2f1: ISO from CTD PMID:30515189
- Echdc1: ISO from CTD PMID:25226513
- Echs1: ISO from CTD PMID:25231249
- Edem1: ISO from CTD PMID:25226513
- Eif2ak1: ISO from CTD PMID:25411909
- Eif4ebp2: ISO from CTD PMID:25231249
- Endog: ISO PMID:22509279
- Eng: ISO PMID:21146604
- Eno1 (enolase 1, alpha non-neuron): ISO from CTD PMID:16099942
- Enpp2: ISO PMID:17850827
- Ephx1: ISO from CTD PMID:25226513
- Erlec1: ISO from CTD PMID:26881866
- Ern1: ISO from CTD PMID:30538632
- F13a1: IMP PMID:22019897
- F2rl3: ISO from CTD PMID:20974703
- F3: ISO from CTD PMID:22407844
- Fadd: treatment, ISO PMID:25447754; ISO PMID:26062544
- Fads1: ISO from CTD PMID:25226513
- Fads2: ISO from CTD PMID:25226513
- Fas: ISO PMID:16831245
- Fasn: ISO from CTD PMID:25226513
- Fcmr: ISO from CTD PMID:25226513
- Fga: ISO from CTD PMID:20974703
- Fgf21: severity, ISO PMID:29883717
- Flt1: ISO from CTD PMID:21135413
- Fmo3: ISO from CTD PMID:24973094
- Ftl1: EXP from CTD PMID:25231249
- G6pc1: IEP PMID:28189721
- G6pdx: treatment, ISO PMID:21864513
- Gadd45a: ISO from CTD PMID:20623750
- Ganab: ISO from CTD PMID:25231249
- Gc: ISO from CTD PMID:16099942
- Gclc: ISO PMID:17573345; ISO from CTD PMID:19481141
- Gclm: ISO from CTD PMID:25231249
- Gda: ISO from CTD PMID:25231249
- Gdi1: ISO from CTD PMID:25231249
- Gfer: treatment, ISO PMID:15968720; ISO PMID:22033404
- Ggh: ISO from CTD PMID:21219404
- Ggt1: ISO PMID:10934156
- Ghrl: ISO from CTD PMID:34151639
- Glud1: ISO from CTD PMID:33483742
- Got1: ISO from CTD PMID:25226513
- Gpd1: ISO from CTD PMID:25231249
- Gpt: IEP PMID:19085960; ISO from CTD PMID:145039; ISO PMID:19085960 | treatment, IEP PMID:28487901; ISO PMID:21772750; ISO PMID:27293452
- Gpt2: IEP PMID:19085960; ISO PMID:19085960
- Grk4: ISO from CTD PMID:25231249
- Gsn: ISO from CTD PMID:16099942
- Gsr: ISO PMID:23554813; ISO from CTD PMID:25226513 | treatment, ISO PMID:24154663
- Gsta4: ISO from CTD PMID:25231249
- Gstm1: ISO from CTD PMID:17465707; ISO PMID:21138988; ISO PMID:25501156; 1 more
- Gstm2: ISO from CTD PMID:20623750
- Gstm4: ISO from CTD PMID:25226513
- Gstm5: ISO from CTD PMID:25743375
- Gsto1: ISO from CTD PMID:25231249
- Gstp1: ISO from CTD PMID:20623750
- Gstt1: ISO from CTD PMID:18397238
- Gulo (gulonolactone (L-) oxidase): EXP from CTD PMID:25226513
- H19: ISO from CTD PMID:30515189
- H2-Aa: susceptibility, ISO PMID:12359646; ISO PMID:20639878
- H2-Ab1: ISO from CTD PMID:21570397; ISO PMID:26959717 | susceptibility, ISO PMID:25250564
- H2-Eb1: ISO from CTD PMID:21570397
- H2-M2: ISO from CTD PMID:19483685
- H2-Q1: ISO from CTD PMID:21570397
- H2ax: treatment, ISO PMID:23265463
- Hacl1: ISO from CTD PMID:26881866
- Hadha: ISO from CTD PMID:25226513
- Hamp: ISO PMID:24373749
- Hao2: ISO from CTD PMID:25226513
- Havcr1: ISO from CTD PMID:20623750
- Hba-a1: EXP from CTD PMID:25226513
- Hbb-b1: ISO PMID:34350479
- Hmgb1: ISO from CTD PMID:19783637 | treatment, IEP PMID:29091898
- Hmox1: ISO from CTD PMID:18227147 | treatment, IEP PMID:29091898; ISO PMID:22886620
- Hpd (4-hydroxyphenylpyruvic acid dioxygenase): ISO from CTD PMID:16099942
- Hprt1: ISO from CTD PMID:25231249
- Hpx: ISO from CTD PMID:16099942
- Hrh2: ISO from CTD PMID:22926047
- Hspa5: ISO from CTD PMID:25231249
- Hspa8: ISO PMID:12376827
- Icam1: treatment, IEP PMID:29091898
- Idh2: severity, IMP PMID:31121248
- Ido2: ISO from CTD PMID:32289347
- Ifna2: ISO from CTD PMID:1670585
- Ifng: IEP PMID:30013034; ISO from CTD PMID:12153990
- Igf1: ISO from CTD PMID:23639586
- Il11: ISO from CTD PMID:11421492
- Il12b: ISO from CTD PMID:36520315
- Il17a: ISO from CTD PMID:19633216
- Il18: ISO from CTD PMID:19164858
- Il1a: ISO from CTD PMID:8218930
- Il1b: ISO from CTD PMID:19164858; ISO PMID:23102243 | treatment, IEP PMID:29091898; IEP PMID:31077717; ISO PMID:29278859; 1 more
- Il1r2: ISO from CTD PMID:17984051
- Il22b: ISO from CTD PMID:15122762
- Il4: ISO from CTD PMID:21094227
- Il6: ISO from CTD PMID:15763341 | treatment, IEP PMID:29091898; ISO PMID:30926569
- Immt: ISO from CTD PMID:25231249
- Irak1: ISO from CTD PMID:25231249
- Itpr1: ISO from CTD PMID:25226513
- Jund: ISO from CTD PMID:30515189
- Keap1: IMP PMID:18417483
- Kitl: EXP from CTD PMID:12594235
- Kng1: ISO from CTD PMID:20362651
- Krt18: IEP PMID:17340120; ISO from CTD PMID:19783637
- Krt8: ISO from CTD PMID:25231249
- Lap3: ISO from CTD PMID:25231249
- Lbp: ISO from CTD PMID:25226513
- Lcat: ISO PMID:28959666
- Lcn2: ISO from CTD PMID:20362651
- Ldlr: ISO from CTD PMID:36108984
- Lgals3: ISO from CTD PMID:22461450
- Lipc: ISO PMID:28959666
- Lpl: treatment, ISO PMID:27071702
- Lrat: ISO from CTD PMID:25226513
- Ltb4r1: EXP from CTD PMID:28487374
- Ltf: ISO from CTD PMID:16141546
- Malat1: ISO from CTD PMID:30515189
- Map1lc3b: ISO from CTD PMID:25226513
- Map3k5: ISO from CTD PMID:18700144
- Mat1a: ISO from CTD PMID:25231249
- Mccc1: ISO from CTD PMID:25231249
- Mdh1: ISO from CTD PMID:16099942
- Me1: ISO from CTD PMID:25231249
- Med1: ISO from CTD PMID:16109766
- Mir100: ISO from CTD PMID:28545106
- Mir103-1: EXP from CTD PMID:22363424
- Mir106b: IDA PMID:29554950; IEP PMID:29554950
- Mir107: ISO from CTD PMID:25359176
- Mir10a: ISO from CTD PMID:22363424
- Mir10b: ISO from CTD PMID:22363424
- Mir122: ISO from CTD PMID:22045675
- Mir1247: ISO from CTD PMID:28545106
- Mir1249: ISO from CTD PMID:28545106
- Mir125b-1: ISO from CTD PMID:28545106
- Mir125b-2: ISO from CTD PMID:28545106
- Mir1291: ISO from CTD PMID:28545106
- Mir1306: ISO from CTD PMID:28545106
- Mir130a (microRNA 130a): ISO from CTD PMID:25359176
- Mir130b: ISO from CTD PMID:28545106
- Mir132: ISO from CTD PMID:22363424
- Mir141: ISO from CTD PMID:22363424
- Mir142 (microRNA 142): ISO from CTD PMID:28545106
- Mir143: ISO from CTD PMID:30125006
- Mir148a: ISO from CTD PMID:25359176
- Mir149: ISO from CTD PMID:22363424
- Mir150: ISO from CTD PMID:28545106
- Mir152 (microRNA 152): ISO from CTD PMID:28545106
- Mir155: IMP PMID:26867493; IMP PMID:29420849 | treatment, IDA PMID:27673475
- Mir17: ISO from CTD PMID:28545106
- Mir18: ISO from CTD PMID:28545106
- Mir181c: ISO from CTD PMID:22363424
- Mir188: ISO from CTD PMID:28545106
- Mir191 (microRNA 191): ISO from CTD PMID:28545106
- Mir192: ISO from CTD PMID:22045675
- Mir193a: ISO from CTD PMID:28545106
- Mir193b (microRNA 193b): ISO from CTD PMID:28545106
- Mir194-1: ISO from CTD PMID:28844483
- Mir19a: ISO from CTD PMID:22363424
- Mir1a-1: ISO from CTD PMID:30125006
- Mir200c (microRNA 200c): ISO from CTD PMID:22363424
- Mir203: EXP from CTD PMID:32659284
- Mir210: ISO from CTD PMID:28545106
- Mir217: ISO from CTD PMID:22363424
- Mir218-1: ISO from CTD PMID:22363424
- Mir21a: ISO from CTD PMID:28545106
- Mir22: ISO from CTD PMID:25359176
- Mir221: ISO from CTD PMID:28545106
- Mir222: ISO from CTD PMID:28545106
- Mir223: IEP PMID:28646120
- Mir23a: ISO from CTD PMID:28545106
- Mir23b: ISO from CTD PMID:28545106
- Mir27b: ISO from CTD PMID:25359176
- Mir29b-2: ISO from CTD PMID:22363424
- Mir29c: ISO from CTD PMID:28545106
- Mir301: ISO from CTD PMID:28545106
- Mir30a: ISO from CTD PMID:22363424
- Mir30b: ISO from CTD PMID:28545106
- Mir30c-1: EXP from CTD PMID:22363424
- Mir320 (microRNA 320): ISO from CTD PMID:28545106
- Mir327 (microRNA 327): EXP from CTD PMID:22363424
- Mir328: ISO from CTD PMID:28545106
- Mir335: ISO from CTD PMID:28545106
- Mir337: ISO from CTD PMID:22363424
- Mir338: ISO from CTD PMID:28545106
- Mir342: ISO from CTD PMID:28545106
- Mir345: ISO from CTD PMID:28545106
- Mir34a: ISO from CTD PMID:28545106
- Mir34c: ISO from CTD PMID:22363424
- Mir351: EXP from CTD PMID:22363424
- Mir361: ISO from CTD PMID:28545106
- Mir362: ISO from CTD PMID:28545106
- Mir367: ISO from CTD PMID:22363424
- Mir378a: ISO from CTD PMID:28545106
- Mir410 (microRNA 410): ISO from CTD PMID:22363424
- Mir421: ISO from CTD PMID:28545106
- Mir423: ISO from CTD PMID:28545106
- Mir452 (microRNA 452): ISO from CTD PMID:28545106
- Mir455: ISO from CTD PMID:28545106
- Mir483: ISO from CTD PMID:28545106
- Mir484: ISO from CTD PMID:28545106
- Mir497: ISO from CTD PMID:28545106
- Mir499: ISO from CTD PMID:28545106
- Mir503: ISO from CTD PMID:22363424
- Mir505: ISO from CTD PMID:28545106
- Mir5099: EXP from CTD PMID:28844483
- Mir532 (microRNA 532): ISO from CTD PMID:28545106
- Mir574: ISO from CTD PMID:28545106
- Mir592: ISO from CTD PMID:22363424
- Mir687: EXP from CTD PMID:22363424
- Mir697: EXP from CTD PMID:22363424
- Mir704: EXP from CTD PMID:22363424
- Mir744: ISO from CTD PMID:22363424
- Mir764: ISO from CTD PMID:22363424
- Mir877: ISO from CTD PMID:27713024
- Mir879: EXP from CTD PMID:22363424
- Mir93: ISO from CTD PMID:28545106
- Mir99a: ISO from CTD PMID:28545106
- Mirlet7b: ISO from CTD PMID:28545106
- Mirlet7c-1: ISO from CTD PMID:28545106
- Mirlet7d (microRNA let7d): ISO from CTD PMID:28545106
- Mirlet7g: ISO from CTD PMID:28545106
- Mirlet7i (microRNA let7i): ISO from CTD PMID:28545106
- Mmp2: ISO from CTD PMID:15763341
- Mmp9: ISO from CTD PMID:22507835
- Mst1 (macrophage stimulating 1 (hepatocyte growth factor-like)): ISO from CTD PMID:25231249
- Mst1r: ISO from CTD PMID:22575169
- mt-Nd6 (NADH dehydrogenase 6, mitochondrial): ISO PMID:20130021
- Mthfr: ISO from CTD PMID:18551038 | treatment, ISO PMID:30545275
- Mtpn: ISO from CTD PMID:25231249
- Myd88: ameliorates, IMP PMID:17615358
- Nat2: ISO from CTD PMID:11915035 | treatment, ISO PMID:18023090
- Ndufs3: ISO from CTD PMID:25231249
- Nfatc4: ISO from CTD PMID:34192554
- Nfe2l2: IMP PMID:18417483; ISO from CTD PMID:22491424 | treatment, IEP PMID:29091898; IEP PMID:31927046; ISO PMID:31889292; 2 more
- Nfkb1: susceptibility, ISO PMID:31490979 | treatment, IEP PMID:29091898
- Nfxl1: ISO from CTD PMID:26881866
- Nme2: ISO from CTD PMID:25231249
- Notch1: ISO from CTD PMID:30394310
- Nox4: ISO from CTD PMID:25226513
- Nqo1: treatment, IEP PMID:28472605; IEP PMID:29091898; ISO PMID:28522909
- Nr0b2: ISO from CTD PMID:29943110
- Nr1d1: treatment, IDA PMID:24497272
- Nr1h3: ISO from CTD PMID:17256725
- Nr1h4: ISO from CTD PMID:12875239; ISO PMID:28827769 | severity, IMP PMID:22711662; ISO PMID:30068870 | treatment, IEP PMID:29091898; IMP PMID:20573685
- Nr1i2 (nuclear receptor subfamily 1, group I, member 2): ISO from CTD PMID:19797606 | susceptibility, ISO PMID:31490979
- Nr1i3: ISO from CTD PMID:14742670
- Nr2f2: ISO from CTD PMID:25231249
- Nr5a2: ISO from CTD PMID:29515023
- Nrep: ISO from CTD PMID:25226513
- Ntn1: ISO from CTD PMID:35292334
- Nus1 (NUS1 dehydrodolichyl diphosphate synthase subunit): ISO from CTD PMID:33812996
- Oas1a: EXP from CTD PMID:17984051
- Ociad1: ISO from CTD PMID:25231249
- Ogdh: ISO from CTD PMID:25231249
- Or51e2: ISO from CTD PMID:25226513
- P4hb: ISO from CTD PMID:25231249
- Pah: ISO from CTD PMID:25231249
- Pan2: ISO from CTD PMID:26881866
- Panx1: ISO from CTD PMID:29246445
- Park7: ISO from CTD PMID:25231249
- Pcolce: ISO from CTD PMID:25226513
- Pcx (pyruvate carboxylase): ISO from CTD PMID:25231249
- Pcyt1a: ISO from CTD PMID:25226513
- Pdk4: ISO from CTD PMID:21182459
- Pdlim5: ISO from CTD PMID:25231249
- Pex11a: ISO from CTD PMID:25226513
- Pgm1: ISO from CTD PMID:25231249
- Plat: ISO from CTD PMID:22507835
- Plg: ISO from CTD PMID:22507835
- Pls3: ISO from CTD PMID:25231249
- Pnp2: ISO from CTD PMID:16099942
- Pnrc1: ISO from CTD PMID:25231249
- Polg: ISO from CTD PMID:18208989 | susceptibility, IAGP PMID:25065347
- Polr2g: ISO from CTD PMID:25231249
- Pon1: ISO from CTD PMID:16099942
- Ppara: IDA PMID:21262334; ISO from CTD PMID:24385052
- Pparg: IEP PMID:26599535
- Pptc7: ISO from CTD PMID:25226513
- Prkaa1: treatment, IEP PMID:29091898
- Prkcd: ISO from CTD PMID:30393195
- Prkdc: ISO from CTD PMID:21224054
- Ptf1a: ISO from CTD PMID:21182459
- Ptges2: ISO from CTD PMID:31444509
- Ptgs2: ISO from CTD PMID:11743745 | treatment, IEP PMID:29091898
- Pum1: ISO from CTD PMID:25231249
- Pygl: IEP PMID:25336395; ISO from CTD PMID:25231249
- Rasa1: ISO from CTD PMID:25231249
- Rbp1: ISO from CTD PMID:16099942
- Rdh13 (retinol dehydrogenase 13 (all-trans and 9-cis)): ISO from CTD PMID:27865848
- Reep5: ISO from CTD PMID:26881866
- Rgn: ISO from CTD PMID:25226513
- Ripk3: IEP PMID:28205631; ISO from CTD PMID:26769846
- S100a11 (S100 calcium binding protein A11): ISO from CTD PMID:25226513
- Scarb1: ISO PMID:28959666
- Selenbp1: ISO from CTD PMID:20623750
- Sema3a: ISO from CTD PMID:33290778
- Sema4a: ISO from CTD PMID:33290778
- Senp2 (SUMO/sentrin specific peptidase 2): ISO from CTD PMID:29535048
- Serpina6: ISO from CTD PMID:25226513
- Serpine1 (serine (or cysteine) peptidase inhibitor, clade E, member 1): treatment, ISO PMID:23183238
- Serping1: ISO from CTD PMID:25226513
- Sesn2: ISO from CTD PMID:28209544
- Sgf29: ISO from CTD PMID:25226513
- Shc1: ISO from CTD PMID:25231249
- Slc10a1: ISO PMID:28827769
- Slc10a7: ISO from CTD PMID:26881866
- Slc13a4 (solute carrier family 13 (sodium/sulfate symporters), member 4): ISO from CTD PMID:25226513
- Slc22a30: EXP from CTD PMID:25226513
- Slc22a8: ISO from CTD PMID:25226513
- Slc25a29: ISO from CTD PMID:25226513
- Slc7a5: treatment, ISO PMID:9200186
- Slco1b2 (solute carrier organic anion transporter family, member 1b2): ISO from CTD PMID:32259555
- Slpi: ISO from CTD PMID:17984051
- Snx18: ISO from CTD PMID:17984051
- Sod1: ISO from CTD PMID:20623750
- Sod2: ISO from CTD PMID:25226513 | severity, ISO PMID:19647030 | susceptibility, IMP PMID:19332662; ISO PMID:20578157 | treatment, ISO PMID:27019981
- Sod3: ISO from CTD PMID:11529661
- Sord: ISO from CTD PMID:12763371
- Sorl1: ISO from CTD PMID:26881866
- Spin2c: ISO from CTD PMID:16099942
- Spp1: ISO from CTD PMID:20623750
- Srp72 (signal recognition particle 72): ISO from CTD PMID:26881866
- Stat3: ISO from CTD PMID:38460807
- Stat4: IEP PMID:23876342 | severity, IEP PMID:24731448
- Sting1: ISO from CTD PMID:36520315
- Sult1c1: ISO from CTD PMID:25226513
- Sult1e1: ISO from CTD PMID:25226513
- Sult2b1: ISO from CTD PMID:27052460
- Suox: ISO from CTD PMID:25231249
- Tagln2: ISO from CTD PMID:25226513
- Taldo1: ISO from CTD PMID:19436114
- Tbxa2r: ISO from CTD PMID:22206755
- Tctn1: ISO from CTD PMID:17984051
- Tgfb1: treatment, IEP PMID:27516150
- Tgfbr1: ISO from CTD PMID:28560358
- Thbs1: ISO from CTD PMID:35357534
- Thpo: ISO from CTD PMID:33122006
- Tlr4: disease progression, ISO PMID:17504260
- Tlr5: ISO from CTD PMID:30508503
- Tlr9: severity, ISO PMID:26457748 | treatment, IMP PMID:19164858; IMP PMID:23509352
- Tmed7: ISO from CTD PMID:26881866
- Tmem117: ISO from CTD PMID:26881866
- Tmem164: ISO from CTD PMID:25226513
- Tmem38b: ISO from CTD PMID:25226513
- Tnf: ISO PMID:11124822; ISO PMID:17070847; ISO from CTD PMID:17709330 | severity, IMP PMID:10801288 | treatment, IEP PMID:29091898; IEP PMID:31077717; IMP PMID:10801287; 5 more
- Trf: ISO from CTD PMID:16099942
- Trp53: EXP from CTD PMID:40480416
- Trpm2: IMP PMID:24569808
- Ttr: ISO from CTD PMID:16099942
- Tuba1a: ISO from CTD PMID:25231249
- Tubb4b: ISO from CTD PMID:25231249
- Uba5: ISO from CTD PMID:26881866
- Ugt1a1: susceptibility, ISO PMID:28900877
- Ugt1a9: ISO from CTD PMID:20623750
- Unc93b1: ISO from CTD PMID:25226513
- Usp5: ISO from CTD PMID:25231249
- Vegfa: ISO from CTD PMID:25231249 | treatment, ISO PMID:17784864
- Vim: ISO from CTD PMID:25226513
- Vwf (Von Willebrand factor): ISO from CTD PMID:28527913; ISO PMID:7531171
- Wasl: ISO from CTD PMID:25226513
- Xrcc1: susceptibility, IMP PMID:21737425
- Xylb: ISO from CTD PMID:25231249
- Zdhhc23: ISO from CTD PMID:25226513

Shown not to apply (2):
- Gstm1 : no association, ISO PMID:24465778; ISO PMID:24903797
- Polg : no association, IAGP PMID:30255931

Further genes annotated to more specific terms (2):
Hmgcr Lpar1

Identifier: DOID:9007383
Synonyms: Chemically Induced Liver Toxicity; Drug Induced Acute Liver Injury; Drug Induced Liver Disease; Drug Induced Liver Injury; hepatotoxicity; Toxic Hepatitis
Parent terms: is a Poisoning; is a Drug-Related Side Effects and Adverse Reactions; is a Liver Injury
Child terms with annotated genes: drug-induced hepatitis (5); Halothane Hepatitis (1)
